Organism: Bos taurus
Source: Gene Ontology annotations
Aspect: biological process
Evidence codes: IBA biological aspect of ancestor; IDA direct assay; IEA electronic annotation; ISS sequence or structural similarity

Genes annotated directly (5):
- CD14 (CD14 molecule): involved in, IEA; ISS; IBA
- CXCL5 (chemokine (C-X-C motif) ligand 5): involved in, IDA PMID:8399143; IBA; IEA
- LBP (lipopolysaccharide binding protein): involved in, IEA; ISS
- LY96 (lymphocyte antigen 96): involved in, ISS; IBA
- ZFP36 (ZFP36 ring finger protein): involved in, IEA; ISS

Genes annotated directly: involved in, IBA (13):
- CCL27 (C-C motif chemokine ligand 27)
- CXCL10 (C-X-C motif chemokine ligand 10)
- CXCL9 (C-X-C motif chemokine ligand 9)
- F1MPZ4
- IL18 (interleukin 18)
- IL1A (interleukin 1 alpha)
- IL1B (interleukin 1 beta)
- IL36G (interleukin 36 gamma)
- IL36RN (interleukin 36 receptor antagonist)
- IL37 (interleukin 37)
- PF4 (platelet factor 4)
- PPBP (pro-platelet basic protein)
- TNIP1 (TNFAIP3 interacting protein 1)

Genes annotated directly: involved in, IEA (33):
RELA MIR431 TNFAIP3 TLR4 HMGB2 NFKBIL1 MIR342 RHOA CD200 MMP8 NUGGC SBNO2 DAB2IP NR1H4 PYCARD MIR224 TNFRSF1A CX3CR1 CASP7 PLSCR4 MIR433 NFKBIZ CTR9 IL10 CCR5
TRIM41 NR1H3 ANKRD1 ACOD1 TICAM1 CHMP5 NFKB1 CACTIN

Genes annotated directly: involved in, IBA; IEA (4):
SHPK, TNIP2, CD180, CXCL8

Genes annotated directly: involved in, ISS; IEA (6):
NOD2, PABPN1, PAF1, VIM, WNT5A, ZC3H12A

Genes annotated directly: involved in, ISS (4):
LDOC1, MEF2C, TICAM2, XBP1

Complexes and other annotated entities (4):
- Bta-Mir-224_pre stem-loop: involved in, IEA
- Bta-Mir-342_pre stem-loop: involved in, IEA
- Bta-Mir-433_pre stem-loop: involved in, IEA
- PEG11 antisense RNA (PEG11AS): involved in, IEA

Further genes annotated to more specific terms (15):
- BPI (bactericidal permeability increasing protein)
- CD6 (CD6 molecule)
- GSK3B (glycogen synthase kinase 3 beta)
- IRAK1 (interleukin 1 receptor associated kinase 1)
- IRAK2 (interleukin 1 receptor associated kinase 2)
- IRAK3 (interleukin 1 receptor associated kinase 3)
- IRAK4 (interleukin 1 receptor associated kinase 4)
- JAK2 (Janus kinase 2)
- LOC514978 (lipopolysaccharide-binding protein)
- MTDH (metadherin)
- PLCG2 (phospholipase C gamma 2)
- PTAFR (platelet activating factor receptor)
- SCARB1 (scavenger receptor class B member 1)
- TLR6 (toll like receptor 6)
- TRAF6 (TNF receptor associated factor 6)

GO term: cellular response to lipopolysaccharide
Any process that results in a change in state or activity of a cell (in terms of movement, secretion, enzyme production, gene expression, etc.) as a result of a lipopolysaccharide stimulus; lipopolysaccharide is a major component of the cell wall of gram-negative bacteria.
Identifier: GO:0071222
Synonyms: cellular response to LPS
Parent terms: is a response to lipopolysaccharide; is a cellular response to molecule of bacterial origin; is a cellular response to lipid; is a cellular response to oxygen-containing compound
Child terms with annotated genes: lipopolysaccharide-mediated signaling pathway (19); tolerance induction to lipopolysaccharide (2)
